# PD228717

Organism: Homo sapiens
Source: Probes & Drugs

Targets (4):
- MAPT (microtubule associated protein tau): biochemical pActivity 6.55
- TP53 (tumor protein p53): biochemical pActivity 5.25
- RXFP1 (relaxin family peptide receptor 1): biochemical pActivity 4.6
- POLB (DNA polymerase beta): biochemical pActivity 4.9
